Organism: Rattus norvegicus
Source: miEAA, MirGeneDB node locus precursor

microRNAs (2):
- rno-mir-329
- rno-mir-872

microRNA set: Glires
